Set: Sec7 domain
Species: Homo sapiens
Database: Harmonizome dataset InterPro Predicted Protein Domain Annotations
Link: https://www.ebi.ac.uk/interpro/entry/IPR000904
Set type: protein domain
Association: protein-protein domain associations by sequence similarity to domain signatures
Measurement: association by computational motif search

Genes (16):
- PSD4 (pleckstrin and Sec7 domain containing 4)
- ARFGEF1 (ARF guanine nucleotide exchange factor 1)
- CYTH1 (cytohesin 1)
- IQSEC3 (IQ motif and Sec7 domain ArfGEF 3)
- GBF1 (golgi brefeldin A resistant guanine nucleotide exchange factor 1)
- ARFGEF2 (ARF guanine nucleotide exchange factor 2)
- FBXO8 (F-box protein 8)
- IQSEC2 (IQ motif and Sec7 domain ArfGEF 2)
- PSD2 (pleckstrin and Sec7 domain containing 2)
- CYTH2 (cytohesin 2)
- CYTH3 (cytohesin 3)
- PSD3 (pleckstrin and Sec7 domain containing 3)
- IQSEC1 (IQ motif and Sec7 domain ArfGEF 1)
- PSD (pleckstrin and Sec7 domain containing)
- ARFGEF3 (ARFGEF family member 3)
- CYTH4 (cytohesin 4)
